microRNA set: ACAA1
Species: Homo sapiens
Database: miEAA, miRTarBase mature

microRNAs (5):
- hsa-miR-10a-5p
- hsa-miR-32-5p
- hsa-miR-877-3p
- hsa-miR-92a-3p
- hsa-miR-92b-3p
